Organism: Schizosaccharomyces pombe
Source: Gene Ontology annotations
Aspect: biological process
Evidence codes: IBA biological aspect of ancestor; IC inferred by curator

Genes annotated directly (6):
- dhp1 (5'-3' exoribonuclease Dhp1): involved in, IC
- din1 (RNA NAD-cap (NAD-forming) hydrolase/RNA pyrophosphohydrolase Din1): involved in, IC
- grc3 (polynucleotide kinase Grc3): involved in, IBA
- las1 (rixosome complex/ Las1 complex endonuclease Las1): involved in, IC
- rpl3702 (60S ribosomal protein eL37): involved in, IBA
- rpl3703 (60S ribosomal protein eL37): involved in, IBA

GO term: cleavage in ITS2 between 5.8S rRNA and LSU-rRNA of tricistronic rRNA transcript (SSU-rRNA, 5.8S rRNA, LSU-rRNA)
Endonucleolytic cleavage within ITS2 between the 5.8S rRNA and the LSU-rRNA of an rRNA molecule originally produced as a tricistronic rRNA transcript that contained the Small SubUnit (SSU) rRNA, the 5.8S rRNA, and the Large SubUnit (LSU) rRNA, in that order, from 5' to 3' along the primary transcript.
Identifier: GO:0000448
Synonyms: cleavage in ITS2 of tricistronic rRNA transcript to separate 5.8S and LSU rRNAs (SSU-rRNA, 5.8S rRNA, LSU-rRNA)
Parent terms: is a endonucleolytic cleavage of tricistronic rRNA transcript (SSU-rRNA, 5.8S rRNA, LSU-rRNA); part of maturation of LSU-rRNA from tricistronic rRNA transcript (SSU-rRNA, 5.8S rRNA, LSU-rRNA); part of maturation of 5.8S rRNA from tricistronic rRNA transcript (SSU-rRNA, 5.8S rRNA, LSU-rRNA)
